Organism: Schizosaccharomyces pombe
Source: PomBase single-locus phenotype annotations

Genes whose perturbation gives this phenotype (2):
- opy1 (protein opy1): opy1(aa208-end) (partial_amino_acid_deletion, Not assayed or wild type, microscopy) PMID:33172987
- tam41 (putative protein Tam41): tam41-Cdelta74 (partial_amino_acid_deletion, Not assayed or wild type, Enzyme assay data) PMID:31178220

Phenotype: abolished membrane lipid binding
A molecular function phenotype in which binding to a lipid in a membrane by a gene product does not occur. The affected gene product may be encoded by the mutated gene, or by a different gene.
Identifier: FYPO:0007253
Synonyms: abolished binding to lipid in membrane; membrane lipid binding abolished
Parent terms: is a abolished lipid binding
